Organism: Homo sapiens
Source: Harmonizome dataset GO Biological Process Annotations 2023
Set type: biological process
Association: gene-biological process associations from curated gene annotations
Measurement: association by literature curation

Genes (11):
- DNAJB8 (DnaJ heat shock protein family (Hsp40) member B8)
- DNAJB6 (DnaJ heat shock protein family (Hsp40) member B6)
- IFNB1 (interferon beta 1)
- HSPA1B (heat shock protein family A (Hsp70) member 1B)
- HSPA1A (heat shock protein family A (Hsp70) member 1A)
- DNAJB2 (DnaJ heat shock protein family (Hsp40) member B2)
- DNAJB1 (DnaJ heat shock protein family (Hsp40) member B1)
- SORL1 (sortilin related receptor 1)
- HSPA2 (heat shock protein family A (Hsp70) member 2)
- SACS (sacsin molecular chaperone)
- DNAJA4 (DnaJ heat shock protein family (Hsp40) member A4)

Set: negative regulation of inclusion body assembly
Any process that decreases the rate, frequency, or extent of inclusion body assembly. Inclusion body assembly is the aggregation, arrangement and bonding together of a set of components to form an inclusion body. (Gene Ontology, GO_0090084)
Link: http://amigo.geneontology.org/amigo/term/GO_0090084
